GO term: acireductone dioxygenase (Ni2+-requiring) activity
Species: Dictyostelium discoideum
Database: Gene Ontology annotations
Description: Catalysis of the reaction: 1,2-dihydroxy-5-(methylthio)pent-1-en-3-one + O2 = 3-(methylthio)propanoate + CO + formate.
Identifier: GO:0010308
Parent terms: is a oxidoreductase activity, acting on single donors with incorporation of molecular oxygen, incorporation of two atoms of oxygen
Aspect: molecular function
Evidence codes: IEA electronic annotation

Genes annotated directly (1):
- adi1 (ARD/ARD' family protein): enables, IEA
